Organism: Homo sapiens
Source: Harmonizome dataset DISEASES Text-mining Gene-Disease Association Evidence Scores 2025
Set type: disease
Association: gene-disease associations from automated text-mining of biomedical literature
Measurement: association by text-mining

Genes (118):
- ABCA12 (ATP binding cassette subfamily A member 12)
- TGM1 (transglutaminase 1)
- PNPLA1 (patatin like domain 1, omega-hydroxyceramide transacylase)
- NIPAL4 (NIPA like domain containing 4)
- CYP4F22 (cytochrome P450 family 4 subfamily F member 22)
- ALOX12B (arachidonate 12-lipoxygenase, 12R type)
- ALOXE3 (arachidonate epidermal lipoxygenase 3)
- CERS3 (ceramide synthase 3)
- SDR9C7 (short chain dehydrogenase/reductase family 9C member 7)
- FERMT1 (FERM domain containing kindlin 1)
- ABHD5 (abhydrolase domain containing 5, lysophosphatidic acid acyltransferase)
- SULT2B1 (sulfotransferase family 2B member 1)
- LIPN (lipase family member N)
- KRT10 (keratin 10)
- PAX6 (paired box 6)
- KRT1 (keratin 1)
- PITX2 (paired like homeodomain 2)
- SLC27A4 (solute carrier family 27 member 4)
- CASP14 (caspase 14)
- FOXC1 (forkhead box C1)
- SPINK5 (serine peptidase inhibitor Kazal type 5)
- MBTPS2 (membrane bound transcription factor peptidase, site 2)
- CYP1B1 (cytochrome P450 family 1 subfamily B member 1)
- DCXR (dicarbonyl and L-xylulose reductase)
- KRT2 (keratin 2)
- CPAMD8 (C3 and PZP like alpha-2-macroglobulin domain containing 8)
- COL7A1 (collagen type VII alpha 1 chain)
- NF1 (neurofibromin 1)
- AP1B1 (adaptor related protein complex 1 subunit beta 1)
- STS (steroid sulfatase)
- FLG (filaggrin)
- UROS (uroporphyrinogen III synthase)
- CARD14 (caspase recruitment domain family member 14)
- LACRT (lacritin)
- ALDH3A2 (aldehyde dehydrogenase 3 family member A2)
- GJB4 (gap junction protein beta 4)
- KDM6A (lysine demethylase 6A)
- FOXE3 (forkhead box E3)
- IFNA2 (interferon alpha 2)
- CTNND1 (catenin delta 1)
- CDSN (corneodesmosin)
- DKC1 (dyskerin pseudouridine synthase 1)
- KDSR (3-ketodihydrosphingosine reductase)
- GJB3 (gap junction protein beta 3)
- FLG2 (filaggrin 2)
- FOXC2 (forkhead box C2)
- IVL (involucrin)
- NOP10 (NOP10 ribonucleoprotein)
- NHP2 (NHP2 ribonucleoprotein)
- DSG1 (desmoglein 1)
- DCDC1 (doublecortin domain containing 1)
- EXPH5 (exophilin 5)
- KMT2D (lysine methyltransferase 2D)
- LTBP2 (latent transforming growth factor beta binding protein 2)
- CD4 (CD4 molecule)
- ELOVL4 (ELOVL fatty acid elongase 4)
- LCN1 (lipocalin 1)
- URB1 (URB1 ribosome biogenesis factor)
- TINF2 (TERF1 interacting nuclear factor 2)
- ALOX12 (arachidonate 12-lipoxygenase, 12S type)
- TNFRSF8 (TNF receptor superfamily member 8)
- CD7 (CD7 molecule)
- MMP9 (matrix metallopeptidase 9)
- ELP4 (elongator acetyltransferase complex subunit 4)
- PNPLA2 (patatin like domain 2, triacylglycerol lipase)
- ERCC2 (ERCC excision repair 2, TFIIH core complex helicase subunit)
- LTF (lactotransferrin)
- KRT5 (keratin 5)
- WRAP53 (WD repeat containing antisense to TP53)
- IFNA1 (interferon alpha 1)
- KRT14 (keratin 14)
- LTBP3 (latent transforming growth factor beta binding protein 3)
- SLC4A11 (solute carrier family 4 member 11)
- PSPH (phosphoserine phosphatase)
- IL4 (interleukin 4)
- MPDU1 (mannose-P-dolichol utilization defect 1)
- CHAMP1 (chromosome alignment maintaining phosphoprotein 1)
- IL13 (interleukin 13)
- DR1 (down-regulator of transcription 1)
- XPA (XPA, DNA damage recognition and repair factor)
- ELN (elastin)
- TGFB1 (transforming growth factor beta 1)
- ECI2 (enoyl-CoA delta isomerase 2)
- GSN (gelsolin)
- TNF (tumor necrosis factor)
- TWIST2 (twist family bHLH transcription factor 2)
- ANXA5 (annexin A5)
- MYOC (myocilin)
- NSDHL (NAD(P) dependent 3-beta-hydroxysteroid dehydrogenase NSDHL)
- PKP4 (plakophilin 4)
- IL6 (interleukin 6)
- IFNA16 (interferon alpha 16)
- IFNA7 (interferon alpha 7)
- IFNA10 (interferon alpha 10)
- IFNA21 (interferon alpha 21)
- IFNA14 (interferon alpha 14)
- IFNA8 (interferon alpha 8)
- IFNA6 (interferon alpha 6)
- IFNA5 (interferon alpha 5)
- IFNA17 (interferon alpha 17)
- ERCC3 (ERCC excision repair 3, TFIIH core complex helicase subunit)
- IFNA13 (interferon alpha 13)
- IFNA4 (interferon alpha 4)
- ZNF852 (zinc finger protein 852)
- CD8A (CD8 subunit alpha)
- OR11L1 (olfactory receptor family 11 subfamily L member 1)
- IL17A (interleukin 17A)
- UROD (uroporphyrinogen decarboxylase)
- NT5DC2 (5'-nucleotidase domain containing 2)
- TAC1 (tachykinin precursor 1)
- CTC1 (CST telomere replication complex component 1)
- COL17A1 (collagen type XVII alpha 1 chain)
- ALB (albumin)
- TP53 (tumor protein p53)
- NAA15 (N-alpha-acetyltransferase 15, NatA auxiliary subunit)
- C11orf91 (chromosome 11 open reading frame 91)
- GJB2 (gap junction protein beta 2)
- WT1 (WT1 transcription factor)

Gene list: Ectropion
